Organism: Homo sapiens
Source: Orphanet rare diseases and associated genes

Associated genes (1):
- FLNA (filamin A): disease-causing germline mutation(s) (loss of function), PMID:27739212

Disease: X-linked Ehlers-Danlos syndrome
A rare systemic disease characterized by a severe phenotype in all male patients, combining abnormality of connective tissue typical for Ehlers-Danlos syndrome (including joint hypermobility, scoliosis, soft and doughy skin, hyperextensible skin, abnormal scarring, facial peculiarities, and generalized hypotonia, among others) and eventually lethal congestive heart failure due to polyvalvular disease. Female carriers are affected to a variable degree.
Identifier: ORPHA:75497
Parent terms: is a Ehlers-Danlos syndrome
